PAXIP1-AS2
Homo sapiens, Enrichr library lncHUB lncRNA Co-Expression

Set type: genes whose expression correlates most with the named gene across public RNA-seq samples
Resource: https://amp.pharm.mssm.edu/lnchub/

Genes (100):
CBLL1, RAPGEF6, SYNJ2BP, FBXO38, ZNF665, KDM3B, UBN2, ZCCHC8, POT1, TYW1B, KRABD2, ELF2, RBL2, NOM1, ZNF43, BAZ1B, ZNF782, ZNF280D, KMT2C, PWWP2A, CGGBP1, SLTM, LUC7L2, SLC24A1, TMEM161B,
MED13L, ZNF235, ZNF268, MINDY2, METTL14, ZNF808, SPDYE3, POLI, SETD2, CNOT4, FAM13B, ZNF347, KANSL3, ZNF12, ZNF616, ZSCAN25, SP1, ZNF611, ZBTB44, FAN1, ING3, CASP2, PAXIP1, ANKHD1, AGK,
PCBD2, ATXN7L1, TRAPPC11, ZNF800, RAD50, ZNF844, DCP2, OGA, ICE2, ZNF429, ZNF417, SPG11, FMC1-LUC7L2, RBM33, HEATR5B, PMS2, ZNF550, PKD2L2, CNOT6L, ZNF548, TRPM7, CHD1, ZNF776, THAP6, SECISBP2,
ZNF763, RAD17, ZNF701, ZNF587B, MPHOSPH9, DYNC2I1, ZNF736, THUMPD1, RBM28, NBPF11, BRAF, LMBR1, CENPC, ZNF586, ZNF138, GTF2I, ANKHD1-EIF4EBP3, WASL, ZSCAN32, RSBN1L, PMPCB, BCLAF3, ZNF107, DLD, CYB5R5
